# LINC00324

Organism: Homo sapiens
Source: miEAA, NPInter mature

microRNAs (21):
hsa-miR-106a-3p, hsa-miR-134-5p, hsa-miR-219a-5p, hsa-miR-22-3p, hsa-miR-224-5p, hsa-miR-23a-3p, hsa-miR-27b-3p, hsa-miR-3118, hsa-miR-33b-3p, hsa-miR-3691-3p, hsa-miR-378g, hsa-miR-409-5p, hsa-miR-4476, hsa-miR-4652-3p, hsa-miR-4779, hsa-miR-490-3p, hsa-miR-493-5p, hsa-miR-5589-5p, hsa-miR-574-3p, hsa-miR-600, hsa-miR-9-5p
